combined or isolated pituitary growth hormone deficiency 7
Rattus norvegicus, Rat Genome Database disease ontology annotations

A combined pituitary hormone deficiency that has material basis in compound heterozygous mutation in the RNPC3 gene on chromosome 1p21.

Identifier: DOID:0061016
Synonyms: CPHD7; IGHD5; isolated growth hormone deficiency, type 5; isolated growth hormone deficiency type V; RNPC3-related disorder
Parent terms: is a autosomal recessive disease; is a isolated growth hormone deficiency; is a combined pituitary hormone deficiency
Evidence codes: ISO sequence orthology

Genes annotated directly (1):
- Rnpc3 (RNA-binding region (RNP1, RRM) containing 3): ISO from OMIM; ISO from ClinVar PMID:25741868
